Organism: Homo sapiens
Source: Harmonizome dataset GO Biological Process Annotations 2023
Set type: biological process
Association: gene-biological process associations from curated gene annotations
Measurement: association by literature curation

Genes (8):
- CHST14 (carbohydrate sulfotransferase 14)
- CHST12 (carbohydrate sulfotransferase 12)
- DSEL (dermatan sulfate epimerase like)
- CSGALNACT1 (chondroitin sulfate N-acetylgalactosaminyltransferase 1)
- DSE (dermatan sulfate epimerase)
- UST (uronyl 2-sulfotransferase)
- B3GAT3 (beta-1,3-glucuronyltransferase 3)
- CSGALNACT2 (chondroitin sulfate N-acetylgalactosaminyltransferase 2)

Gene list: dermatan sulfate proteoglycan biosynthetic process
The chemical reactions and pathways resulting in the formation of dermatan sulfate proteoglycan, any glycoprotein whose glycosaminoglycan units are dermatan sulfate (chondroitin sulfate B). Dermatan sulfate is a glycosaminoglycan with repeats consisting of beta-(1,4)-linked L-iduronyl-beta-(1,3)-N-acetyl-D-galactosamine 4-sulfate units. (Gene Ontology, GO_0050651)
Link: http://amigo.geneontology.org/amigo/term/GO_0050651
